# manganese ion homeostasis (GO:0055071)

Organism: Homo sapiens
Source: miEAA, GO Annotations indirect mature

microRNAs (21):
- hsa-miR-3140-5p
- hsa-miR-4766-5p
- hsa-miR-205-5p
- hsa-miR-3614-3p
- hsa-miR-92b-3p
- hsa-miR-32-5p
- hsa-miR-580-3p
- hsa-miR-539-5p
- hsa-miR-4729
- hsa-miR-15b-5p
- hsa-miR-1-3p
- hsa-miR-33a-5p
- hsa-miR-25-3p
- hsa-miR-155-5p
- hsa-miR-16-5p
- hsa-miR-9-5p
- hsa-miR-367-3p
- hsa-miR-646
- hsa-miR-137-3p
- hsa-miR-363-3p
- hsa-miR-92a-3p
